# h2b

Organism: Homo sapiens
Source: Harmonizome dataset GeneRIF Biological Term Annotations
Set type: biological term
Association: gene-biological term associations from literature-supported statements describing functions of genes
Measurement: association by literature curation

Genes (40):
- ATXN7L3 (ataxin 7 like 3)
- DOT1L (DOT1 like histone lysine methyltransferase)
- KMT2A (lysine methyltransferase 2A)
- RELN (reelin)
- H2BC4 (H2B clustered histone 4)
- SETD1A (SET domain containing 1A, histone lysine methyltransferase)
- MACROH2A1 (macroH2A.1 histone)
- H3C2 (H3 clustered histone 2)
- USP22 (ubiquitin specific peptidase 22)
- H2BC26 (H2B clustered histone 26)
- H2AX (H2A.X variant histone)
- H4C14 (H4 clustered histone 14)
- PRKAA2 (protein kinase AMP-activated catalytic subunit alpha 2)
- SUPT16H (SPT16 homolog, facilitates chromatin remodeling subunit)
- CREBBP (CREB binding lysine acetyltransferase)
- H2BC10 (H2B clustered histone 10)
- ATM (ATM serine/threonine kinase)
- ATXN7 (ataxin 7)
- H2BC11 (H2B clustered histone 11)
- H2AC20 (H2A clustered histone 20)
- H2BC6 (H2B clustered histone 6)
- PARP1 (poly(ADP-ribose) polymerase 1)
- ASH2L (ASH2 like, histone lysine methyltransferase complex subunit)
- ASGR1 (asialoglycoprotein receptor 1)
- H2BC3 (H2B clustered histone 3)
- SRCAP (Snf2 related CREBBP activator protein)
- USP3 (ubiquitin specific peptidase 3)
- ASGR2 (asialoglycoprotein receptor 2)
- USP49 (ubiquitin specific peptidase 49)
- MSL2 (MSL complex subunit 2)
- POU2F1 (POU class 2 homeobox 1)
- H2BC7 (H2B clustered histone 7)
- H2BC12 (H2B clustered histone 12)
- WDR82 (WD repeat domain 82)
- H2BC21 (H2B clustered histone 21)
- H2BC8 (H2B clustered histone 8)
- RNF40 (ring finger protein 40)
- CDK9 (cyclin dependent kinase 9)
- RNF20 (ring finger protein 20)
- GAPDH (glyceraldehyde-3-phosphate dehydrogenase)
